Organism: Homo sapiens
Source: CellMarker 2.0
Tissue: Blood vessel
Condition: normal

Marker genes (1):
- FAM107A (family with sequence similarity 107 member A): experiment (PMID 32401820)

Cell type: Outer radial glia, Blood vessel
Papers: Vascularized human cortical organoids (vOrganoids) model cortical development in vivo. PLoS biology 2020 (PMID 32401820)
